Organism: Homo sapiens
Source: Enrichr library BioPlex 2017
Set type: proteins that physically interact with the named protein or belong to its complex
Resource: http://bioplex.hms.harvard.edu/

Genes (15):
ACTR10, ACTR1A, ACTR1B, ARFGAP1, DCTN1, DCTN2, DCTN3, DCTN4, DCTN5, DCTN6, GNAI1, GNAI2, GNAI3, MTCH1, SPAG5

Gene set: RIC8A
